Organism: Saccharomyces cerevisiae S288C
Source: Alliance of Genome Resources disease annotations
Evidence codes: IEA electronic annotation

Associated genes (1):
- FAB1 (1-phosphatidylinositol-3-phosphate 5-kinase): implicated via orthology, IEA based on PIKFYVE (Hsa)

Disease: Fleck corneal dystrophy
A stromal dystrophy that is characterized by numerous tiny, dot-like white flecks scattered in all layers of the corneal stroma and that has material basis in heterozygous mutation in the PIKFYVE gene on chromosome 2q34.
Identifier: DOID:0060448
Synonyms: CFD; FCD; Francois-Neetens corneal dystrophy, speckled or flecked; Francois-Neetens speckled corneal dystrophy; PIKFYVE-RELATED CONDITION
Parent terms: is a stromal dystrophy
